mitotic sister chromatid segregation (GO:0000070)
Caenorhabditis elegans, WormEnrichr library GO Biological Process GeneRIF Predicted zscore

Set type: genes predicted for the term from their co-expression with genes already linked to it

Genes (200):
adr-1, ama-1, ani-1, apc-1, apc-17, apr-1, arid-1, aspm-1, athp-1, athp-2, atm-1, attf-2, attf-3, B0511.12, bltp-2, bmk-1, brf-1, btf-1, C32D5.10, C50B6.3, C50F2.2, capg-1, ccar-1, ccep-97, cdc-5L,
cdk-2, cdl-1, cdt-2, ced-9, citk-1, citk-2, clsp-1, ctf-4, ctr-9, cyk-4, D1044.6, dcr-1, dna-2, dnsn-1, dog-1, dpy-26, dpy-28, dsh-2, duo-1, ect-2, efl-1, emb-5, ergo-1, evl-14, F12F6.1,
F54B3.1, fcd-2, gcn-2, gei-6, gex-3, glp-1, gon-4, gsox-1, hat-1, hcf-1, hcp-1, hcp-2, hcp-4, hcp-6, him-1, him-17, hira-1, hrpf-2, hsr-9, icp-1, imb-3, ints-1, isw-1, kle-2, klp-18,
klp-19, knl-1, knl-2, let-418, let-711, lex-1, lin-13, lin-35, lin-36, lin-38, lin-49, lin-5, lin-65, mat-1, math-33, mcd-1, mcm-10, mcm-2, mcm-3, mcm-4, mcm-7, mel-28, mes-4, met-2, mip-2,
mre-11, msh-6, mtr-4, mut-7, nasp-2, nefr-1, nfi-1, nmy-2, nop-1, npp-10, npp-14, npp-15, npp-21, npp-3, npp-5, npp-6, npp-7, npp-8, orc-1, orc-4, par-4, pbrm-1, pcmd-1, phf-10, pig-1,
plk-1, pola-1, pold-1, pole-1, ppm-1.D, ppm-1.G, pqe-1, pqn-59, prp-8, rga-3, rga-4, rgr-1, rha-1, rif-1.1, rnr-1, rod-1, rpb-2, rrf-3, rsa-2, sas-1, scc-1, scc-2, scc-3, sdc-1, sep-1,
set-21, sftb-1, sin-3, skp-1, smc-3, smc-4, smc-6, smgl-2, smrd-1, snpc-4, snrp-200, spd-2, spd-5, spdl-1, spr-5, spt-16, spt-5, srgp-1, stip-1, sumv-1, swsn-2.2, swsn-4, swsn-7, syf-3, T24B8.7,
tam-1, teg-4, thoc-2, tim-1, tlk-1, top-2, trr-1, uba-2, ubr-5, ulp-2, unc-40, unc-71, usp-48, W04A8.6, wee-1.3, xpo-1, Y119C1A.1, Y48G1C.8, Y53F4B.9, Y77E11A.7, ythc-2, zen-4, ztf-20, zyg-12, zyg-9
